GO term: regulation of hormone biosynthetic process
Species: Macaca mulatta
Database: Gene Ontology annotations
Description: Any process that modulates the frequency, rate or extent of the chemical reactions and pathways resulting in the formation of hormones.
Identifier: GO:0046885
Synonyms: regulation of hormone anabolism; regulation of hormone biosynthesis; regulation of hormone formation; regulation of hormone synthesis
Parent terms: is a regulation of biosynthetic process; is a regulation of hormone metabolic process
Regulates: regulates hormone biosynthetic process
Child terms with annotated genes: negative regulation of hormone biosynthetic process (5); positive regulation of hormone biosynthetic process (5); regulation of steroid hormone biosynthetic process (9); regulation of progesterone biosynthetic process (2)
Aspect: biological process
Evidence codes: IEA electronic annotation

Genes annotated directly (2):
- LOC708732 (free fatty acid receptor 3): involved in, IEA
- STC2 (stanniocalcin 2): involved in, IEA

Further genes annotated to more specific terms (12):
- ARNT (aryl hydrocarbon receptor nuclear translocator)
- BMP2 (bone morphogenetic protein 2)
- BMP5 (bone morphogenetic protein 5)
- BMP6 (bone morphogenetic protein 6)
- CLCN2 (chloride voltage-gated channel 2)
- DGKQ (diacylglycerol kinase theta)
- DKK3 (dickkopf WNT signaling pathway inhibitor 3)
- EGR1 (early growth response 1)
- H6PD (hexose-6-phosphate dehydrogenase/glucose 1-dehydrogenase)
- HIF1A (hypoxia inducible factor 1 subunit alpha)
- REST (RE1 silencing transcription factor)
- WNT4 (Wnt family member 4)
